O-phospho-L-serine:2-oxoglutarate transaminase activity
Candida albicans SC5314, Gene Ontology annotations

Catalysis of the reaction: O-phospho-L-serine + 2-oxoglutarate = 3-phosphonooxypyruvate + L-glutamate.

Identifier: GO:0004648
Synonyms: O-phospho-L-serine:2-oxoglutarate aminotransferase activity
Parent terms: is a transaminase activity
Aspect: molecular function
Evidence codes: IBA biological aspect of ancestor

Genes annotated directly (1):
- SER1 (O-phospho-L-serine:2-oxoglutarate transaminase): enables, IBA
